Organism: Homo sapiens
Source: SynGO expert annotations, shown on human orthologs

Genes annotated directly (3):
- MYO5A (myosin VA): (Cultured neurons, Over-expression, Confocal) PMID 21151132
- PLCB4 (phospholipase C beta 4): (Intact tissue, Antibody, Electron Microscopy, Western blot, Biochemical fractionation) PMID 15579147
- PSEN1 (presenilin 1): (Intact tissue, Antibody, Electron Microscopy) PMID 9045726

Further genes annotated to more specific terms (1):
- ITPR1 (inositol 1,4,5-trisphosphate receptor type 1)

Synaptic term: postsynaptic SER
Parent terms: under postsynaptic ER
Child terms with annotated genes: postsynaptic SER membrane (1)
